Transcription factor: HOXA5 (homeobox A5)
Species: Homo sapiens
Database: ChEA3 tissue library, lymphatic
Content: genes co-expressed with the factor in samples of this tissue

Co-expressed genes (300):
SYTL4, EMCN, IQCK, C11orf87, SHROOM4, B4GALT2, PCDHB16, OSBPL6, SV2B, ZFP2, BMERB1, CMKLR2, PPP1R13B, RPS24P8, ELK3, SHISAL1, ZSCAN4, RBMS2, LVRN, FZD10, RAPGEF4, MET, GIT1, SH3GLB1, FAM171B,
COLEC12, RP11-26H16.1, ADGRF5P1, SLC60A1, RASAL2, LAMP1, ARPIN, RNF13, WHAMMP2, RP11-314N13.10, REXO2, ERG, RPL35P2, RP11-92K2.2, LEPROT, GLIS3, CADM4, CAV2, SCHIP1, PALMD, VAMP3, CCDC149, FERMT2, AC009336.19, EFNB2,
FGF2, RYK, CHST10, CCDC68, MAMLD1, PHETA2, ETV5, B4GALT5, NKAIN1, PRKAA2, GNG12, TIPE3, PPM1D, BCL2L2, NALF1, ARL2, C5orf24, TRIM6, RAB7B, SCARA3, MYCT1, NUDT4, HES1, SRL, TM4SF1,
FAM228A, UACA, MSRB3, PPIC, AC079248.1, RP3-342P20.2, RPS4XP14, RPL34P6, ARFGEF2, PARVA, CTBP2, AC008522.1, ECSCR, HOXA2, PXT1, CDH13, AIG1, S100A16, RP11-212D19.5, KLF3P1, RAI14, PRXL2B, UBE2CP2, SLC66A1LP, SOX7,
EDN1, RP11-428L21.2, PCDHB7, ZNF519P4, LHFPL6, HRH1, LRP11, ARMCX1, RWDD1, FOXF1, RP11-378G13.2, TPBG, MYL12BP2, SKIDA1, NDUFS4, FGFR1, ARAP3, HOXD9, AC016894.1, AP000662.9, BST1, NRN1, GINM1, SEPTIN10, RP11-807E13.2,
FAM197Y8, BNIP3P27, RP11-142L1.3, RP11-883G10.1, RPL26P35, TBX4, TMEM47, RP11-417N10.5, AL355480.2, CLN6, NDUFA8P1, RP11-573M3.3, NECTIN2, PIWIL2, CYCSP32, CD207, RP11-1109M24.14, RPL23AP35, MTNR1B, RPS17P5, SDHDP2, AC062016.2, IFNA5, RP11-109M19.4, RP4-673D20.5,
STK38L, SMCO3, BMP5, RPL12P18, IGKV1D-16, HMGN1P36, PTGS2, NDNF, RP5-1073F15.1, OR7A17, CTD-2623N2.3, FBXL7, MYL7, YWHAH, TGFB2, FOXI3, RP11-77K12.7, METTL27, MAPK6P3, CTC-359D24.3, KITLG, OLFML1, RP4-631H13.6, RHOT1, RP11-544M22.3,
HMX3, AP001258.5, UPF3AP3, CH17-60O17.11, IGHVII-44-2D, TRAJ30, TMEM165, CTB-10G5.1, MIPEPP1, EI24, GAPDHP62, FGD5P1, RP11-491H9.4, HEXB, MKI67P1, EIF2S2P5, HMGN1P3, AC010522.1, RP11-692M12.5, C22orf23, FBLIM1, FKBP9, PHLDB2, AC006195.2, RUNX1T1,
AANAT, LIMA1, TUBB4BP2, PDGFD, STXBP6, PLAGL1, MID1, HACD1, GDF6, TRAJ8, SNX7, ALDH1A2, RP11-170M17.2, CT55, TWSG1, TBX18, CTD-3116E22.6, TUBB6, AC013461.1, RP11-345J4.3, IL7, SCNN1B, RPS20P31, CLEC9A, DYNLT5,
SERPINE3, PLSCR2, NUAK1, CAV1, TRAJ17, RP1-223H12.5, TCEAL4, RP11-545M17.2, NUBP1, MEOX2, OR8S1, GLRB, DIRAS3, FAM197Y6, PARD6G, RWDD2B, CRTAP, LOX, LEPR, RP11-428G5.7, ACVR1, RPGRIP1, LYPD6, ENPP7P8, RP11-829H16.5,
CTC-451P13.1, PDGFC, CTC-308K20.4, CYCSP55, MTUS1, NECAP1, CDH10, SH3D19, RP11-718B12.5, MTND4P23, LTV1P1, RP11-46H11.2, RPS15AP10, KTN1, RBFOX2, CAVIN1, ASAP2, NBL1, ARHGAP19-SLIT1, LRCH2, LAPTM4A, KCNT2, FOXC2, DLC1, STARD13,
ENTREP1, BCLAF1P2, RP11-792A8.3, PCDHB6, AC013267.1, RP11-383J24.2, GDPD4, RP11-267N12.2, TEKT1, HOXD8, CD300LG, WWTR1, JCAD, CTBP2P4, AL590762.11, RP11-96O20.4, CAPNS1, RBBP8P1, SLC30A3, FNDC3CP, CCDC62, MYO1C, AC008746.5, CTNNA1, PSG3
